Organism: Homo sapiens
Source: Harmonizome dataset HPO Gene-Disease Associations
Set type: phenotype
Association: gene-phenotype associations by mapping disease genes to disease phenotypes
Measurement: association by data aggregation

Genes (44):
INSR RAI1 GTF2I LHCGR FOS SMAD4 GLI3 FLII MKRN3 TSC1 LMNA DHCR7 HSD11B1 SNRPN BSCL2 ALMS1 TSC2 ELN NDN BAZ1B STK11 NSD1 PTH1R KRAS KISS1R
CYP11B1 RAB23 CLIP2 AGPAT2 CREBBP IDH1 IDH2 TBL2 GNAS RFC2 KDM6A KMT2D LIMK1 NFIX CAV1 PCNT PRKAR1A HRAS GTF2IRD1

Set: precocious puberty
The onset of secondary sexual characteristics before a normal age. Although it is difficult to define normal age ranges because of the marked variation with which puberty begins in normal children, precocious puberty can be defined as the onset of puberty before the age of 8 years in girls or 9 years in boys. (Human Phenotype Ontology, HP_0000826)
Link: http://compbio.charite.de/hpoweb/showterm?id=HP:0000826
